ZNF782 (Homo sapiens): relations recorded in curated interaction databases

ZNF782 interacts with ATP5F1B (BioGRID) [PMID 31536960]; ATP5F1C (BioGRID) [PMID 31536960]; ATP6V1A (BioGRID) [PMID 31536960]; AURKB (BioGRID) [PMID 31586073]; BCKDHA (BioGRID) [PMID 31536960]; COX4I1 (BioGRID) [PMID 31536960]; COX7A2L (BioGRID) [PMID 31536960]; COX7C (BioGRID) [PMID 31536960]; CYC1 (BioGRID) [PMID 31536960]; HADHA (BioGRID) [PMID 31536960]; HADHB (BioGRID) [PMID 31536960]; MICOS10 (BioGRID) [PMID 31536960]; MT-CO2 (BioGRID) [PMID 31536960]; MTCH2 (BioGRID) [PMID 31536960]; NDUFA4 (BioGRID) [PMID 31536960]; NDUFS1 (BioGRID) [PMID 31536960]; NDUFS2 (BioGRID) [PMID 31536960]; NDUFS3 (BioGRID) [PMID 31536960]; NDUFS7 (BioGRID) [PMID 31536960]; NDUFS8 (BioGRID) [PMID 31536960]; NDUFV1 (BioGRID) [PMID 31536960]; OGDH (BioGRID) [PMID 31536960]; PCCB (BioGRID) [PMID 31536960]; PDHA1 (BioGRID) [PMID 31536960]; PDHB (BioGRID) [PMID 31536960].
ZNF782 interacts with PHB1 (BioGRID) [PMID 31536960]; PHB2 (BioGRID) [PMID 31536960]; RAB5IF (BioGRID) [PMID 31536960]; SCCPDH (BioGRID) [PMID 31536960]; TOMM22 (BioGRID) [PMID 31536960]; TOMM40 (BioGRID) [PMID 31536960]; TOMM5 (BioGRID) [PMID 31536960]; UQCRC1 (BioGRID) [PMID 31536960]; UQCRC2 (BioGRID) [PMID 31536960]; UQCRQ (BioGRID) [PMID 31536960]; VDAC2 (BioGRID) [PMID 31536960]; VDAC3 (BioGRID) [PMID 31536960].